Organism: Candida albicans SC5314
Source: Gene Ontology annotations
Aspect: biological process
Evidence codes: IBA biological aspect of ancestor; IEA electronic annotation

Genes annotated directly (3):
- PHO85 (cyclin-dependent serine/threonine-protein kinase): acts upstream of or within, IEA
- CSC25 (Ras family guanine nucleotide exchange factor): involved in, IBA
- CLB2 (B-type cyclin): involved in, IBA

GO term: traversing start control point of mitotic cell cycle
A cell cycle process by which a cell commits to entering S phase via a positive feedback mechanism between the regulation of transcription and G1 CDK activity.
Identifier: GO:0007089
Parent terms: is a positive regulation of G1/S transition of mitotic cell cycle
